Organism: Schizosaccharomyces pombe
Source: PomBase single-locus phenotype annotations

Genes whose perturbation gives this phenotype (1):
- cut2 (securin cut2): cut2(81-156) (partial_amino_acid_deletion, Overexpression, Western blot assay) PMID:16483313

Phenotype: abolished proteolysis during vegetative growth
A cellular process phenotype observed in the vegetative growth phase of the life cycle in which the hydrolysis of peptide bonds within a protein does not occur. All proteolysis may be affected, or only cleavage of specific proteins, or even specific sites within specific proteins.
Identifier: FYPO:0005377
Synonyms: abolished peptidolysis during vegetative growth; proteolysis abolished
Parent terms: is a abnormal protein metabolic process during vegetative growth; is a abnormal proteolysis
